# pneumonic tularemia

Organism: Rattus norvegicus
Source: Rat Genome Database disease ontology annotations
Evidence codes: ISO sequence orthology

A tularemia that is located in lungs. The bacteria are transmitted by breathing dusts or aerosols containing the organisms. The infection has symptom cough, has symptom chest has symptom pain, and has symptom difficulty breathing.

Genes annotated directly (1):
- Ido1 (indoleamine 2,3-dioxygenase 1): ISO PMID:20385761

Identifier: DOID:2122
Synonyms: bronchopneumonic tularemia; pneumonic tularaemia; pulmonary tularemia
Parent terms: is a tularemia; is a Bacterial Lung Diseases
